microRNA set: TFAP2C
Species: Homo sapiens
Database: miEAA, TransmiR Transcription factors precursor

microRNAs (819):
hsa-mir-9902-2, hsa-mir-6501, hsa-mir-4726, hsa-mir-8073, hsa-mir-608, hsa-mir-550b-1, hsa-mir-5091, hsa-mir-16-1, hsa-mir-9500, hsa-mir-3124, hsa-mir-548t, hsa-mir-4530, hsa-mir-4999, hsa-mir-2277, hsa-mir-6800, hsa-mir-6803, hsa-mir-4695, hsa-mir-4284, hsa-mir-1301, hsa-mir-4513, hsa-mir-4800, hsa-mir-4292, hsa-mir-4786, hsa-mir-4449, hsa-mir-567,
hsa-mir-587, hsa-mir-4503, hsa-mir-4646, hsa-mir-548f-1, hsa-mir-12117, hsa-mir-3692, hsa-mir-6864, hsa-mir-12118, hsa-mir-185, hsa-mir-10394, hsa-mir-29c, hsa-mir-3165, hsa-mir-7159, hsa-mir-6509, hsa-mir-10397, hsa-mir-3605, hsa-mir-3120, hsa-mir-4648, hsa-mir-4420, hsa-mir-125b-2, hsa-mir-135b, hsa-mir-941-3, hsa-mir-4644, hsa-mir-1238, hsa-mir-548ax,
hsa-mir-3621, hsa-mir-3135a, hsa-mir-6782, hsa-mir-4523, hsa-mir-181c, hsa-mir-3131, hsa-mir-4744, hsa-mir-6742, hsa-mir-1207, hsa-mir-6793, hsa-mir-4769, hsa-mir-4715, hsa-mir-1248, hsa-mir-9986, hsa-mir-3121, hsa-mir-4771-2, hsa-mir-30c-1, hsa-mir-4638, hsa-mir-3677, hsa-mir-6787, hsa-mir-6124, hsa-mir-200c, hsa-mir-296, hsa-mir-21, hsa-mir-130b,
hsa-mir-7848, hsa-mir-338, hsa-mir-4315-1, hsa-mir-922, hsa-mir-548s, hsa-mir-4677, hsa-mir-6853, hsa-mir-675, hsa-mir-146a, hsa-mir-648, hsa-mir-5697, hsa-mir-339, hsa-mir-181d, hsa-mir-4260, hsa-mir-761, hsa-mir-6730, hsa-mir-330, hsa-mir-5572, hsa-mir-6811, hsa-mir-483, hsa-mir-548bb, hsa-mir-2467, hsa-mir-10395, hsa-mir-3648-2, hsa-mir-3620,
hsa-mir-211, hsa-mir-7110, hsa-mir-7161, hsa-mir-574, hsa-mir-765, hsa-mir-12132, hsa-mir-3691, hsa-mir-6814, hsa-mir-6865, hsa-mir-320b-1, hsa-mir-184, hsa-mir-4706, hsa-mir-4635, hsa-mir-662, hsa-mir-653, hsa-mir-5094, hsa-mir-146b, hsa-mir-148b, hsa-mir-4525, hsa-mir-6756, hsa-mir-941-1, hsa-mir-582, hsa-mir-607, hsa-mir-5585, hsa-mir-15a,
hsa-mir-449a, hsa-mir-643, hsa-mir-4714, hsa-mir-7974, hsa-mir-499a, hsa-mir-4438, hsa-mir-6740, hsa-mir-3978, hsa-mir-7847, hsa-mir-4681, hsa-mir-1825, hsa-mir-4756, hsa-mir-10392, hsa-mir-6809, hsa-mir-4519, hsa-mir-659, hsa-mir-1296, hsa-mir-2278, hsa-mir-6863, hsa-mir-6801, hsa-mir-4663, hsa-mir-1271, hsa-mir-1268b, hsa-mir-921, hsa-mir-6886,
hsa-mir-4692, hsa-mir-568, hsa-mir-548ac, hsa-mir-6893, hsa-mir-4444-1, hsa-mir-4511, hsa-mir-6080, hsa-mir-3164, hsa-mir-4279, hsa-mir-4321, hsa-mir-591, hsa-mir-3074, hsa-mir-4476, hsa-mir-19b-1, hsa-mir-7111, hsa-mir-597, hsa-mir-766, hsa-mir-6070, hsa-mir-3972, hsa-mir-203a, hsa-mir-629, hsa-mir-555, hsa-mir-4504, hsa-mir-4472-1, hsa-mir-5189,
hsa-mir-378j, hsa-mir-5588, hsa-mir-4448, hsa-mir-664a, hsa-mir-548c, hsa-mir-5093, hsa-mir-340, hsa-mir-4750, hsa-mir-4529, hsa-mir-3134, hsa-mir-3116-1, hsa-mir-580, hsa-mir-1256, hsa-mir-10396a, hsa-let-7i, hsa-mir-6529, hsa-mir-6754, hsa-mir-3125, hsa-mir-550b-2, hsa-mir-6857, hsa-mir-1285-1, hsa-mir-624, hsa-mir-335, hsa-mir-1284, hsa-mir-4492,
hsa-mir-6720, hsa-mir-641, hsa-mir-139, hsa-mir-4500, hsa-mir-3663, hsa-mir-4467, hsa-mir-125a, hsa-mir-10523, hsa-mir-6752, hsa-mir-1302-3, hsa-mir-6815, hsa-mir-490, hsa-mir-663a, hsa-mir-593, hsa-mir-18a, hsa-mir-4780, hsa-mir-489, hsa-mir-6840, hsa-mir-6715a, hsa-mir-4637, hsa-mir-22, hsa-mir-4520-1, hsa-mir-4458, hsa-mir-6808, hsa-mir-4774,
hsa-mir-6838, hsa-mir-6744, hsa-mir-3185, hsa-mir-5706, hsa-mir-4710, hsa-mir-4256, hsa-mir-4647, hsa-mir-5001, hsa-mir-4775, hsa-mir-23a, hsa-mir-628, hsa-mir-375, hsa-mir-2116, hsa-mir-4501, hsa-mir-4671, hsa-mir-5008, hsa-mir-24-1, hsa-mir-199a-1, hsa-mir-1233-2, hsa-mir-6791, hsa-mir-6836, hsa-mir-4308, hsa-mir-3674, hsa-mir-3680-1, hsa-mir-6741,
hsa-mir-4743, hsa-mir-9-3, hsa-mir-6816, hsa-mir-5691, hsa-mir-12131, hsa-mir-940, hsa-mir-595, hsa-mir-7150, hsa-mir-328, hsa-mir-1183, hsa-mir-1178, hsa-mir-1909, hsa-mir-4690, hsa-mir-6746, hsa-mir-4734, hsa-mir-1255a, hsa-mir-548au, hsa-mir-9898, hsa-mir-612, hsa-mir-544b, hsa-mir-4522, hsa-mir-8083, hsa-mir-1226, hsa-mir-6779, hsa-mir-873,
hsa-mir-1469, hsa-mir-4790, hsa-mir-4429, hsa-mir-6510, hsa-mir-933, hsa-mir-6780a, hsa-mir-3173, hsa-mir-3162, hsa-mir-647, hsa-mir-6794, hsa-mir-4320, hsa-mir-572, hsa-mir-151a, hsa-mir-1302-11, hsa-mir-425, hsa-mir-3139, hsa-mir-1200, hsa-mir-2276, hsa-mir-4506, hsa-mir-3193, hsa-mir-101-1, hsa-mir-7851, hsa-mir-762, hsa-mir-4673, hsa-mir-548aa-2,
hsa-mir-4763, hsa-mir-1913, hsa-mir-4315-2, hsa-mir-6804, hsa-mir-6777, hsa-mir-4655, hsa-mir-3190, hsa-mir-634, hsa-mir-4478, hsa-mir-1290, hsa-mir-3662, hsa-mir-6090, hsa-mir-6876, hsa-mir-7112, hsa-mir-639, hsa-mir-941-2, hsa-mir-2355, hsa-mir-3936, hsa-mir-5187, hsa-mir-4436b-1, hsa-mir-558, hsa-mir-6512, hsa-mir-570, hsa-mir-4739, hsa-mir-6789,
hsa-mir-6879, hsa-mir-3202-1, hsa-mir-649, hsa-mir-6728, hsa-mir-4298, hsa-mir-6511b-1, hsa-mir-6763, hsa-mir-646, hsa-mir-3177, hsa-mir-644a, hsa-mir-548n, hsa-mir-181a-2, hsa-mir-1293, hsa-mir-1976, hsa-mir-3688-2, hsa-mir-937, hsa-mir-7703, hsa-mir-6125, hsa-let-7b, hsa-mir-3618, hsa-mir-5787, hsa-mir-4252, hsa-mir-4427, hsa-mir-1229, hsa-mir-6835,
hsa-mir-550a-1, hsa-mir-3934, hsa-mir-8075, hsa-mir-10a, hsa-mir-3678, hsa-mir-3175, hsa-mir-378a, hsa-mir-3064, hsa-mir-6767, hsa-mir-6860, hsa-mir-4658, hsa-mir-3657, hsa-mir-8059, hsa-mir-153-2, hsa-mir-4472-2, hsa-mir-6848, hsa-mir-6856, hsa-mir-193a, hsa-mir-4499, hsa-mir-6877, hsa-mir-9902-1, hsa-mir-4730, hsa-mir-3651, hsa-mir-3155a, hsa-mir-4757,
hsa-let-7c, hsa-mir-6732, hsa-mir-6775, hsa-mir-586, hsa-mir-365b, hsa-mir-5090, hsa-mir-3908, hsa-mir-3611, hsa-mir-148a, hsa-mir-4758, hsa-mir-4779, hsa-mir-12136, hsa-mir-3664, hsa-mir-6765, hsa-mir-4748, hsa-mir-203b, hsa-mir-548e, hsa-mir-6852, hsa-mir-4777, hsa-mir-4322, hsa-mir-4725, hsa-mir-6821, hsa-mir-3613, hsa-mir-4479, hsa-mir-10393,
hsa-mir-6726, hsa-mir-564, hsa-mir-3913-2, hsa-mir-6079, hsa-mir-4639, hsa-mir-4441, hsa-mir-942, hsa-mir-7973-2, hsa-mir-1914, hsa-mir-196b, hsa-mir-5684, hsa-mir-4680, hsa-mir-7106, hsa-mir-3140, hsa-mir-6858, hsa-mir-759, hsa-mir-640, hsa-mir-92a-1, hsa-mir-1303, hsa-mir-4796, hsa-mir-4653, hsa-mir-3192, hsa-mir-4707, hsa-mir-4488, hsa-mir-1277,
hsa-mir-7704, hsa-mir-298, hsa-mir-5696, hsa-mir-4460, hsa-mir-3128, hsa-mir-1203, hsa-mir-603, hsa-mir-6784, hsa-mir-1253, hsa-mir-609, hsa-mir-6773, hsa-mir-6766, hsa-mir-27b, hsa-mir-17, hsa-mir-9851, hsa-mir-3150a, hsa-mir-6785, hsa-mir-1302-5, hsa-mir-6797, hsa-mir-614, hsa-mir-3941, hsa-mir-1286, hsa-mir-6504, hsa-mir-4489, hsa-mir-3622b,
hsa-mir-4736, hsa-mir-548ar, hsa-mir-30e, hsa-mir-887, hsa-mir-1287, hsa-mir-6839, hsa-mir-6866, hsa-mir-4676, hsa-mir-3646, hsa-mir-4259, hsa-mir-27a, hsa-mir-6513, hsa-mir-9718, hsa-mir-6757, hsa-mir-12115, hsa-mir-548an, hsa-mir-5009, hsa-mir-190b, hsa-mir-219a-1, hsa-mir-550a-3, hsa-mir-6869, hsa-mir-6831, hsa-mir-12129, hsa-mir-1206, hsa-mir-3191,
hsa-mir-6753, hsa-mir-3916, hsa-mir-3928, hsa-mir-4534, hsa-mir-7153, hsa-mir-6843, hsa-mir-548al, hsa-mir-4724, hsa-mir-4669, hsa-mir-553, hsa-mir-4761, hsa-mir-769, hsa-mir-6792, hsa-mir-6862-2, hsa-mir-19a, hsa-mir-30a, hsa-mir-4514, hsa-mir-4784, hsa-mir-4751, hsa-mir-181b-2, hsa-mir-4440, hsa-mir-1255b-2, hsa-mir-4721, hsa-mir-6802, hsa-mir-4512,
hsa-mir-6165, hsa-mir-326, hsa-mir-876, hsa-mir-1204, hsa-mir-301b, hsa-mir-6738, hsa-mir-4296, hsa-mir-571, hsa-mir-1244-1, hsa-mir-449b, hsa-mir-4295, hsa-mir-24-2, hsa-mir-6759, hsa-mir-3137, hsa-mir-3180-5, hsa-mir-3659, hsa-mir-6755, hsa-mir-635, hsa-mir-7845, hsa-mir-3649, hsa-mir-5707, hsa-mir-12121, hsa-mir-3174, hsa-mir-4435-1, hsa-mir-3929,
hsa-mir-7976, hsa-mir-4713, hsa-mir-7844, hsa-mir-6846, hsa-mir-6820, hsa-mir-6812, hsa-mir-4325, hsa-mir-4470, hsa-mir-199b, hsa-mir-5698, hsa-mir-4762, hsa-mir-5700, hsa-mir-320b-2, hsa-mir-3151, hsa-mir-6844, hsa-mir-4803, hsa-mir-652, hsa-mir-6786, hsa-mir-6823, hsa-mir-1843, hsa-mir-548o, hsa-mir-4258, hsa-mir-1302-9, hsa-mir-1262, hsa-mir-3115,
hsa-mir-4516, hsa-mir-3622a, hsa-let-7a-3, hsa-mir-1302-10, hsa-mir-1281, hsa-mir-4654, hsa-mir-6075, hsa-mir-6737, hsa-mir-1289-1, hsa-mir-8079, hsa-mir-4434, hsa-mir-4686, hsa-mir-11401, hsa-mir-7155, hsa-mir-191, hsa-mir-1269b, hsa-mir-12124, hsa-mir-658, hsa-mir-142, hsa-mir-12127, hsa-mir-1306, hsa-mir-3658, hsa-mir-11181, hsa-mir-6751, hsa-mir-8066,
hsa-mir-1180, hsa-mir-6739, hsa-mir-6499, hsa-mir-4452, hsa-mir-6769a, hsa-mir-3661, hsa-mir-2117, hsa-mir-449c, hsa-mir-454, hsa-mir-4685, hsa-mir-4728, hsa-mir-4764, hsa-mir-3921, hsa-mir-5582, hsa-mir-559, hsa-mir-4799, hsa-mir-7705, hsa-mir-6774, hsa-mir-548v, hsa-mir-1282, hsa-mir-6830, hsa-mir-1199, hsa-mir-2115, hsa-mir-149, hsa-mir-1915,
hsa-mir-5708, hsa-mir-6881, hsa-mir-3922, hsa-mir-33a, hsa-mir-3198-2, hsa-mir-6861, hsa-mir-6888, hsa-mir-4485, hsa-mir-1184-2, hsa-mir-5690, hsa-mir-1227, hsa-mir-200a, hsa-mir-4802, hsa-mir-1205, hsa-mir-12122, hsa-mir-92b, hsa-mir-550a-2, hsa-mir-548am, hsa-mir-1302-2, hsa-mir-3935, hsa-mir-6859-1, hsa-mir-4469, hsa-mir-4729, hsa-mir-26a-1, hsa-mir-3671,
hsa-mir-200b, hsa-mir-4642, hsa-mir-4540, hsa-mir-12114, hsa-mir-6859-3, hsa-mir-7109, hsa-mir-6796, hsa-mir-6872, hsa-mir-5191, hsa-mir-619, hsa-mir-4674, hsa-mir-548as, hsa-mir-6880, hsa-mir-378d-2, hsa-mir-12135, hsa-mir-140, hsa-mir-6826, hsa-mir-6736, hsa-mir-6772, hsa-mir-657, hsa-mir-1539, hsa-mir-6778, hsa-mir-99b, hsa-mir-5687, hsa-mir-549a,
hsa-mir-4699, hsa-mir-4651, hsa-mir-3650, hsa-mir-6887, hsa-mir-141, hsa-mir-551b, hsa-mir-548a-3, hsa-mir-5003, hsa-mir-96, hsa-mir-3195, hsa-mir-6081, hsa-mir-4526, hsa-mir-6799, hsa-mir-31, hsa-mir-1266, hsa-mir-3153, hsa-mir-28, hsa-mir-5703, hsa-mir-6822, hsa-mir-1237, hsa-mir-3684, hsa-mir-4767, hsa-mir-4269, hsa-mir-6889, hsa-mir-8072,
hsa-mir-6825, hsa-mir-584, hsa-mir-3138, hsa-mir-4687, hsa-mir-4668, hsa-mir-3615, hsa-mir-4515, hsa-mir-3939, hsa-mir-4311, hsa-mir-3135b, hsa-mir-20a, hsa-mir-3130-2, hsa-mir-6878, hsa-mir-3170, hsa-mir-29b-2, hsa-mir-1537, hsa-mir-6829, hsa-mir-5704, hsa-mir-4667, hsa-mir-1910, hsa-mir-6870, hsa-mir-301a, hsa-mir-569, hsa-mir-3199-2, hsa-mir-941-4,
hsa-mir-4435-2, hsa-mir-8085, hsa-mir-4329, hsa-mir-4306, hsa-mir-183, hsa-mir-3142, hsa-mir-7-1, hsa-mir-548k, hsa-mir-6798, hsa-mir-26b, hsa-mir-877, hsa-mir-711, hsa-mir-3119-2, hsa-mir-1224, hsa-mir-579, hsa-mir-1225, hsa-mir-941-5, hsa-mir-4520-2, hsa-mir-6827, hsa-mir-32, hsa-mir-3926-1, hsa-mir-5092, hsa-mir-1184-1, hsa-mir-5587, hsa-mir-944,
hsa-mir-6717, hsa-mir-4657, hsa-mir-3141, hsa-mir-5047, hsa-mir-623, hsa-mir-6764, hsa-mir-627, hsa-mir-548u, hsa-mir-548d-1, hsa-mir-3154, hsa-mir-6862-1, hsa-mir-548o-2, hsa-mir-6813, hsa-mir-4309, hsa-mir-4747, hsa-mir-4804, hsa-mir-590, hsa-mir-4453, hsa-mir-6511a-4, hsa-mir-4289, hsa-mir-548aq, hsa-mir-4498, hsa-mir-6132, hsa-mir-99a, hsa-mir-7854,
hsa-mir-4797, hsa-mir-5088, hsa-mir-1908, hsa-mir-345, hsa-mir-365a, hsa-mir-3176, hsa-mir-1291, hsa-mir-6892, hsa-mir-664b, hsa-mir-6884, hsa-mir-6810, hsa-mir-7855, hsa-mir-578, hsa-mir-548j, hsa-mir-342, hsa-mir-3178, hsa-mir-6514, hsa-mir-3194, hsa-mir-219a-2, hsa-mir-1278, hsa-mir-548z, hsa-mir-3183, hsa-mir-4425, hsa-mir-4314, hsa-mir-3196,
hsa-mir-8086, hsa-mir-6875, hsa-mir-601, hsa-mir-4257, hsa-mir-4424, hsa-mir-1343, hsa-mir-4754, hsa-mir-3679, hsa-mir-5192, hsa-mir-23b, hsa-mir-6716, hsa-mir-589, hsa-mir-8063, hsa-mir-592, hsa-mir-6745, hsa-mir-6760, hsa-mir-3614, hsa-mir-3163, hsa-mir-4285, hsa-mir-625, hsa-mir-4766, hsa-mir-4505, hsa-mir-128-1, hsa-mir-9-2, hsa-mir-4640,
hsa-mir-3161, hsa-mir-378h, hsa-mir-661, hsa-mir-33b, hsa-mir-1302-7, hsa-mir-4733, hsa-mir-5692b, hsa-mir-1538, hsa-mir-638, hsa-mir-4727, hsa-mir-6837, hsa-mir-6871, hsa-mir-4795, hsa-let-7e, hsa-mir-95, hsa-mir-6818, hsa-mir-6824, hsa-mir-3159, hsa-mir-4745
